RPS29
Homo sapiens, Enrichr library huMAP

Set type: proteins that physically interact with the named protein or belong to its complex
Resource: http://proteincomplexes.org/

Genes (38):
ATP5F1A, DDX47, EIF2S1, FBL, HNRNPU, NPM1, RPL10, RPL10A, RPL11, RPL13, RPL15, RPL18A, RPL22, RPL23A, RPL24, RPL26, RPL26L1, RPL3, RPL30, RPL34, RPL35, RPL37, RPL39, RPL6, RPL7A,
RPL9, RPS11, RPS13, RPS15, RPS19, RPS27, RPS3, RPS4X, RPS9, RPSA, RRBP1, SLC25A5, ZNF622
